atopic dermatitis
Homo sapiens, Harmonizome dataset DISEASES Text-mining Gene-Disease Association Evidence Scores

A dermatitis that is a chronically relapsing inflammatory allergic response located_in the skin that causes itching and flaking. (Human Disease Ontology, DOID_3310)

Set type: disease
Association: gene-disease associations from automated text-mining of biomedical literature
Measurement: association by text-mining

Genes (471):
FLG, CCL17, TSLP, IL31, IL4, CCL22, MS4A2, CD4, CCL27, RNASE3, SPINK5, LORICRIN, CCL13, STAT6, FLG2, IL5, ADSL, TAC1, NPS, FCER2, CABIN1, CCR3, CAMP, CCL26, CSN1S1,
OSMR, NGF, IL13, CD79A, HRH1, HRNR, IVL, CMA1, TLR2, TMEM79, PTGDR2, KLK7, DEFB4A, ADSS2, CSF2, TNF, CRLF2, KLK5, FOXP3, ICAM1, HRH4, CCL18, FCER1A, CASP14, TMEM232,
CCL5, CCL11, SELE, ADAT3, CD40, F2RL1, CDSN, PDE4A, KLK6, IL2, SPINK9, COL6A5, DOCK8, ACTL9, IL2RA, AURKAIP1, SEMA3A, NELFCD, IL1A, CD86, RNASE2, CCL24, EPX, NACA3P, CXCR3,
SOCS5, EHF, SLC25A46, IL10, CCR5, CXCL10, STAT3, FADS2, IL18, S100A7, KLK14, CCL2, IL16, CARD17P, IL4R, IL1B, CCL20, SPINK6, STAT1, OR10A3, EMSY, TNFSF4, DSG1, RNASE7, TGM3,
MCUB, SPRR4, PHF11, CD80, ZGPAT, TGFB1, VNN3P, NAT9, OVOL1, PSIP1, KRT10, CCL8, CD69, VCAM1, FCER1G, KRT14, ADAT1, SELL, NACA, GATA3, TLR6, TLR4, CCR8, PTGDS, LCE2B,
CXCL8, CCL1, CCR6, CTSE, VIP, TBX21, TGM1, POMC, CYSLTR2, IGHE, TXK, C5AR1, CRH, S100A8, SPTLC2, ITGAM, IL33, NCDN, CD300LB, NCAPH2, LELP1, IL7R, MIF, PTGDR, DCD,
CISH, TRPV1, NFKBIZ, CD1C, IL17A, LCE5A, MST1R, SPG7, CD40LG, CER1, SOCS3, CD1B, SPRR1A, PPARA, IL6, CCL3, CXCL9, SELP, IGHV6-1, SLC6A19, VPS50, KRT75, STARD4, SYK, LCE3A,
NFAT5, KLK12, NELL2, POLK, LALBA, ALB, TARS1, DEFB1, CD83, IL32, STAT4, BDNF, TLR5, TRPA1, PLA2G2F, PLA2G2E, DSC1, ARHGAP42, LTB4R, PADI3, IL33R, TNFSF18, AGPAT5, COLQ, CSTA,
IFNL1, ASB8, KATNAL1, JUN, LY75, CLDN1, CALCA, TLR3, CD8B, LRRC32, CCL4, NTS, RPRD1B, KRT71, TPT1, ASPRV1, KRT1, ALOX5, CD207, CXCL1, CX3CL1, IL9, IFNA1, ABHD14A, FCGR1A,
TLR1, LCE3B, CSN3, HRAS, SLC12A8, SPRR2D, RABGAP1, PPARG, LCE3C, IL22, SCARB2, DPT, RAX2, CD19, GAPDH, OAS2, CRHR1, IL36R, TLR9, CD36, IL19, CLDN7, NFAM1, IL7, KRT17,
KLK13, CCR10, EFHD2, SPRR2B, LCE3D, SMPD1, NTF3, MRC1, IFNG, IL10RA, NDUFAF1, CCL28, PPL, ICAM3, CCDC80, FAF2, CCR7, CD68, CTRL, ORMDL3, SCARB1, KRT72, KCTD7, PTGS2, KRT16,
GRP, MED28, PGLYRP4, LTA4H, IL25, CXCL11, IDO1, ZNF750, ITCH, YBX2, CX3CR1, AQP3, CYTL1, CST6, KLK11, TGM5, S100A11, ENPP2, NTF4, CXCL2, CD44, FARSA, ZNF12, MICU1, CCL7,
SEMA4F, CALML5, SART1, RPS5, KLK8, TRPV3, OCLN, ADGRE3, TNFSF8, GRPR, IL12RB1, ACKR1, CD27, CYSLTR1, S100A2, PPBP, NPY, JAK2, LSS, SETDB2, GBP1, HDC, PITPNB, NR3C1, ITGAL,
NHERF1, TNFRSF1B, FOS, SOD2, LAP3, EMCN, TACR1, KIF3A, BLMH, FUT7, AMBP, RPL8, PKP2, ABCA12, ELANE, HCCAT5, BCL7B, TLR7, CORO1A, UCN, DAND5, PGLYRP2, PGLYRP3, PPARD, CARD11,
HNMT, LTA, IFI35, NMRK2, TYK2, S100A9, KLK1, RAB31, LYN, FASLG, SGPL1, TJP1, HECA, NLRP10, NMNAT2, DEFA4, KNG1, IL3, QRSL1, RAB12, CMKLR1, B3GAT1, JAK1, FABP5, TSPO,
ITSN2, CD163, HBD, GRHL3, SLC24A4, FKBP1A, SPRR2A, NFATC2, PRF1, GBA1, ESD, NOS2, PCDH1, RELB, NUDT9, CD300A, HLA-DQB1, TNFRSF18, IFNK, PYDC1, TPMT, GRHL2, ETNK1, MBTPS1, MYD88,
IRF2, DYNC1I2, CD72, AREG, IFNA5, C4B, S100A3, CD276, VNN2, FN1, SPI1, EPHA6, TCHH, KRT6A, KLK10, ASAH1, RBBP7, S100B, GUSB, LCP1, HLA-G, ALOX12B, PCLAF, FKBP8, GPX5,
CCR1, INPPL1, NLRP1, RIPK2, GPX4, CDH1, SLC14A2, TPM1, S1PR4, ASAH2, PLCB3, TKFC, CD3D, FYN, ALPG, ALPP, ALPL, ANOS1, GRB7, OPRK1, CCL19, GPX1, ITK, IRF1, CARD10,
APOC1, NLRP3, IL1RN, SPAG6, SELENOO, PCSK7, ANXA5, HSPD1, GSDMA, PRRC2A, EEF1A1P6, GPS1, AGR3, HBB, GSTA3, PSAP, GPR68, PTPRU, GSTA2, UNC13B, GSTA4
